# GO0046325 negative regulation of glucose import

Organism: Homo sapiens
Source: miEAA, miRWalk GO mature

microRNAs (21):
hsa-miR-744-5p hsa-miR-34a-5p hsa-miR-375-3p hsa-let-7c-5p hsa-miR-24-2-5p hsa-miR-335-5p hsa-let-7b-5p hsa-miR-122-5p hsa-miR-17-3p hsa-miR-149-5p hsa-miR-505-3p hsa-miR-212-3p hsa-miR-222-3p hsa-miR-19a-3p hsa-miR-124-3p hsa-miR-877-3p hsa-miR-193b-3p hsa-miR-130b-3p hsa-miR-92a-3p hsa-miR-203a-3p hsa-miR-877-5p
